Organism: Homo sapiens
Source: miEAA, miRTarBase mature

microRNAs (3):
hsa-let-7b-5p hsa-miR-24-3p hsa-miR-484

microRNA set: MRPS24
